microRNA set: centrosome duplication
Species: Mus musculus
Database: miEAA, miRPathDB GO Biological process mature

microRNAs (3):
mmu-miR-1a-3p, mmu-miR-206-3p, mmu-miR-222-3p
